# late-onset nephronophthisis

Organism: Homo sapiens
Source: GenCC gene-disease validity submissions

Genes (3):
- MAPKBP1 (mitogen-activated protein kinase binding protein 1): supportive (autosomal recessive, Orphanet) PMID:28089251
- NPHP3 (nephrocystin 3): supportive (autosomal recessive, Orphanet)
- XPNPEP3 (X-prolyl aminopeptidase 3): supportive (autosomal recessive, Orphanet) PMID:20179356

Identifier: MONDO:0019742
